Organism: Homo sapiens
Source: Harmonizome dataset GO Biological Process Annotations 2015
Set type: biological process

Genes (31):
- AQP1 (aquaporin 1 (Colton blood group))
- CA1 (carbonic anhydrase 1)
- CA12 (carbonic anhydrase 12)
- CA13 (carbonic anhydrase 13)
- CA14 (carbonic anhydrase 14)
- CA2 (carbonic anhydrase 2)
- CA3 (carbonic anhydrase 3)
- CA4 (carbonic anhydrase 4)
- CA5A (carbonic anhydrase 5A)
- CA5B (carbonic anhydrase 5B)
- CA6 (carbonic anhydrase 6)
- CA7 (carbonic anhydrase 7)
- CA9 (carbonic anhydrase 9)
- CFTR (CF transmembrane conductance regulator)
- HBB (hemoglobin subunit beta)
- PTGER3 (prostaglandin E receptor 3)
- RHAG (Rh associated glycoprotein)
- SLC26A3 (solute carrier family 26 member 3)
- SLC26A6 (solute carrier family 26 member 6)
- SLC26A7 (solute carrier family 26 member 7)
- SLC26A9 (solute carrier family 26 member 9)
- SLC4A1 (solute carrier family 4 member 1 (Diego blood group))
- SLC4A10 (solute carrier family 4 member 10)
- SLC4A11 (solute carrier family 4 member 11)
- SLC4A2 (solute carrier family 4 member 2)
- SLC4A3 (solute carrier family 4 member 3)
- SLC4A4 (solute carrier family 4 member 4)
- SLC4A5 (solute carrier family 4 member 5)
- SLC4A7 (solute carrier family 4 member 7)
- SLC4A8 (solute carrier family 4 member 8)
- SLC4A9 (solute carrier family 4 member 9)

Gene set: bicarbonate transport
The directed movement of bicarbonate into, out of or within a cell, or between cells, by means of some agent such as a transporter or pore. (Gene Ontology, GO_0015701)
Link: http://amigo.geneontology.org/amigo/term/GO:0015701
